diazoxide
Homo sapiens, Harmonizome dataset GeneRIF Biological Term Annotations

A benzothiadiazine that is the S,S-dioxide of 2H-1,2,4-benzothiadiazine which is substituted at position 3 by a methyl group and at position 7 by chlorine. A peripheral vasodilator, it increases the concentration of glucose in the plasma and inhibits the secretion of insulin by the beta- cells of the pancreas. It is used orally in the management of intractable hypoglycaemia and intravenously in the management of hypertensive emergencies. (Chemical Entities of Biological Interest Ontology, CHEBI_4495)

Set type: biological term
Association: gene-biological term associations from literature-supported statements describing functions of genes
Measurement: association by literature curation

Genes (7):
- ABCC8 (ATP binding cassette subfamily C member 8)
- AIFM1 (apoptosis inducing factor mitochondria associated 1)
- GCK (glucokinase)
- KCNJ11 (potassium inwardly rectifying channel subfamily J member 11)
- AQP7 (aquaporin 7)
- SNAP25 (synaptosome associated protein 25)
- HNF4A (hepatocyte nuclear factor 4 alpha)
